GO term: scaffold protein binding
Species: Canis lupus familiaris
Database: Gene Ontology annotations
Description: Binding to a scaffold protein. Scaffold proteins are crucial regulators of many key signaling pathways. Although not strictly defined in function, they are known to interact and/or bind with multiple members of a signaling pathway, tethering them into complexes.
Identifier: GO:0097110
Parent terms: is a protein binding
Aspect: molecular function
Evidence codes: IBA biological aspect of ancestor; IEA electronic annotation

Genes annotated directly (1):
- TCOF1 (treacle ribosome biogenesis factor 1): enables, IBA; IEA

Genes annotated directly: enables, IEA (31):
- IKBKB (inhibitor of nuclear factor kappa B kinase subunit beta)
- ITPR2 (inositol 1,4,5-trisphosphate receptor type 2)
- ADCY5 (adenylate cyclase 5)
- ATG4B (autophagy related 4B cysteine peptidase)
- XRCC6 (X-ray repair cross complementing 6)
- MAP2K2 (mitogen-activated protein kinase kinase 2)
- CDC37 (cell division cycle 37, HSP90 cochaperone)
- TREM1 (triggering receptor expressed on myeloid cells 1)
- SYK (spleen associated tyrosine kinase)
- MAP2K1 (mitogen-activated protein kinase kinase 1)
- CIT (citron rho-interacting serine/threonine kinase)
- GSK3B (glycogen synthase kinase 3 beta)
- PSAP (prosaposin)
- NCK2 (NCK adaptor protein 2)
- KCNA5 (potassium voltage-gated channel subfamily A member 5)
- GRID2 (glutamate ionotropic receptor delta type subunit 2)
- KCNQ1 (potassium voltage-gated channel subfamily Q member 1)
- MYLK (myosin light chain kinase)
- HSP90AA1 (heat shock protein 90 alpha family class A member 1)
- OXSR1 (oxidative stress responsive kinase 1)
- STK39 (serine/threonine kinase 39)
- DSP (desmoplakin)
- KARS1 (lysyl-tRNA synthetase 1)
- BRAF (B-Raf proto-oncogene, serine/threonine kinase)
- PLCG2 (phospholipase C gamma 2)
- SCN5A (sodium voltage-gated channel alpha subunit 5)
- GJA1 (gap junction protein alpha 1)
- KCNH2 (potassium voltage-gated channel subfamily H member 2)
- SHANK3 (SH3 and multiple ankyrin repeat domains 3)
- AKAP5 (A-kinase anchoring protein 5)
- CHUK (component of inhibitor of nuclear factor kappa B kinase complex)
